Relations of Homo sapiens NOSTRIN in MSigDB transcription factor motif sets, through Pathway Commons

NOSTRIN has its expression controlled by ELK1; ETS2; FOXJ1; FOXO4; HNF4A; KLF12; NF1; PAX2; SPI1; STAT6.